neurofibrosarcoma
Mus musculus, Alliance of Genome Resources disease annotations

A malignant tumor that arises from small cutaneous nerves, is locally aggressive, and has a potential for metastasis. Characteristic histopathologic features include proliferating atypical spindle cells with slender wavy and pointed nuclei, hypocellular areas, and areas featuring organized whorls of fibroblastic proliferation. The most common primary sites are the extremities, retroperitoneum, and trunk. These tumors tend to present in childhood, often in association with NEUROFIBROMATOSIS 1. (From DeVita et al., Cancer: Principles & Practice of Oncology, 5th ed, p1662; Mayo Clin Proc 1990 Feb;65(2):164-72)

Identifier: DOID:3512
Synonyms: neurofibrosarcomas; neurogenic sarcoma; neurogenic sarcomas; neurosarcoma
Parent terms: is a fibrosarcoma; is a neurofibroma
Evidence codes: IEA electronic annotation

Associated genes (2):
- Mxi1 (MAX interactor 1, dimerization protein): implicated via orthology, IEA based on MXI1 (Hsa)
- Vegfa (vascular endothelial growth factor A): marker via orthology, IEA based on VEGFA (Hsa)
